Organism: Homo sapiens
Source: DisGeNET, all sources
Class: Disease or Syndrome

Score below 0.1, mostly text-mined (30):
- IL6 (interleukin 6)
- TNF (tumor necrosis factor)
- AGRP (agouti related neuropeptide)
- ALOX15 (arachidonate 15-lipoxygenase)
- CA6 (carbonic anhydrase 6)
- DAG1 (dystroglycan 1)
- DEFB4A (defensin beta 4A)
- EEC1 (ectrodactyly, ectodermal dysplasia and cleft lip/palate syndrome 1)
- ELK3 (ETS transcription factor ELK3)
- ELK4 (ETS transcription factor ELK4)
- CXCL8 (C-X-C motif chemokine ligand 8)
- LCN2 (lipocalin 2)
- LTF (lactotransferrin)
- MBL2 (mannose binding lectin 2)
- MMP9 (matrix metallopeptidase 9)
- MTR (5-methyltetrahydrofolate-homocysteine methyltransferase)
- MTRR (5-methyltetrahydrofolate-homocysteine methyltransferase reductase)
- PSAP (prosaposin)
- PTPRH (protein tyrosine phosphatase receptor type H)
- TIMP1 (TIMP metallopeptidase inhibitor 1)
- TIMP2 (TIMP metallopeptidase inhibitor 2)
- TUFT1 (tuftelin 1)
- ARTN (artemin)
- MMP20 (matrix metallopeptidase 20)
- KLK4 (kallikrein related peptidase 4)
- CD2AP (CD2 associated protein)
- ANLN (anillin, actin binding protein)
- LRRCC1 (leucine rich repeat and coiled-coil centrosomal protein 1)
- SCLT1 (sodium channel and clathrin linker 1)
- DEFB4B (defensin beta 4B)

Disease: Early childhood caries
UMLS: C3714731
